monoatomic ion transport
Candida dubliniensis CD36, Gene Ontology annotations

The directed movement of a monoatomic ion into, out of or within a cell, or between cells, by means of some agent such as a transporter or pore. Monatomic ions (also called simple ions) are ions consisting of exactly one atom.

Identifier: GO:0006811
Parent terms: is a transport
Child terms with annotated genes: monoatomic cation transport (56); monoatomic anion transport (6); monoatomic ion transmembrane transport (41)
Aspect: biological process
Evidence codes: IEA electronic annotation

Genes annotated directly: acts upstream of or within, IEA (9):
- YVC1 (Yvc1p)
- CD36_60390 (multicopper oxidase)
- CCH1 (Cch1p)
- FET33 (putative oxidoreductase)
- CD36_60380 (multicopper oxidase)
- CD36_60400 (multicopper oxidase)
- CD36_60410 (multicopper oxidase)
- CD36_86680 (uncharacterized protein)
- CD36_08930 (uncharacterized protein)

Further genes annotated to more specific terms (61):
- ALR1 (Mg(2+) transporter)
- ATP1 (F1F0 ATP synthase subunit alpha)
- ATP2 (F1F0 ATP synthase subunit beta)
- CCC2 (Cu(2+)-transporting P-type ATPase)
- CD36_04710 (uncharacterized protein)
- CD36_10080 (H(+)-transporting V0 sector ATPase subunit e)
- CD36_12170 (H(+)-transporting V0 sector ATPase subunit d)
- CD36_12320 (H(+)-transporting V0 sector ATPase subunit c'')
- CD36_12830 (divalent metal ion transporter)
- CD36_16960 (Zn(2+) transporter)
- CD36_16990 (Zn(2+) transporter)
- CD36_19320 (uncharacterized protein)
- CD36_24640 (uncharacterized protein)
- CD36_31720 (uncharacterized protein)
- CD36_35550 (uncharacterized protein)
- CD36_41000 (uncharacterized protein)
- CD36_45860 (uncharacterized protein)
- CD36_46230 (metal cation transporter)
- CD36_64780 (uncharacterized protein)
- CD36_70480 (fluoride transporter)
- CD36_80360 (Mn(2+) transporter)
- CD36_84300 (uncharacterized protein)
- CNH1 (Cnh1p)
- CRP1 (Crp1p)
- CTR1 (high-affinity Cu transporter)
- CTR2 (low-affinity Cu transporter)
- CUP5 (H(+)-transporting V0 sector ATPase subunit c)
- ENA2 (Na(+)-exporting P-type ATPase)
- ENA21 (Ena21p)
- FLC2 (flavin adenine dinucleotide transporter)
- FRP1 (Frp1p)
- FTH2 (Fth2p)
- FTR1 (high-affinity iron permease)
- FTR2 (Ftr2p)
- GEF2 (Gef2p)
- HAK1 (Hak1p)
- MID1 (Mid1p)
- MNR2 (putative Mg(2+) transporter)
- MRS2 (Mrs2p)
- NHX1 (bifunctional K:H/Na:H antiporter)
- PMA1 (H(+)-exporting P2-type ATPase)
- PMC1 (calcium-transporting ATPase)
- PMR1 (Ca(2+)/Mn(2+)-transporting P-type ATPase)
- POR1 (porin)
- SIT1 (siderophore transporter)
- SMF12 (divalent metal ion transporter)
- SMF3 (putative divalent metal ion transporter)
- STV1 (Stv1p)
- TOK1 (Tok1p)
- TRK1 (Trk1p)
- VCX1 (Vcx1p)
- VMA10 (H(+)-transporting V1 sector ATPase subunit G)
- VMA11 (H(+)-transporting V0 sector ATPase subunit c')
- VMA13 (H(+)-transporting V1 sector ATPase subunit H)
- VMA2 (H(+)-transporting V1 sector ATPase subunit B)
- VMA4 (H(+)-transporting V1 sector ATPase subunit E)
- VMA5 (H(+)-transporting V1 sector ATPase subunit C)
- VMA7 (H(+)-transporting V1 sector ATPase subunit F)
- VPH1 (H(+)-transporting V0 sector ATPase subunit a)
- ZRT101
- ZRT2 (low-affinity Zn(2+) transporter)
